congenital anomaly of kidney and urinary tract
Homo sapiens, GenCC gene-disease validity submissions

Identifier: MONDO:0019719

Genes (16):
- ARHGEF6 (Rac/Cdc42 guanine nucleotide exchange factor 6): limited (x-linked, Ambry Genetics)
- BCORL1 (BCL6 corepressor like 1): moderate (x-linked, PanelApp Australia) PMID:24123876 PMID:30941876
- BMP7 (bone morphogenetic protein 7): limited (autosomal dominant, PanelApp Australia) PMID:24429398 PMID:32266521
- CHD1L (chromodomain helicase DNA binding protein 1 like): limited (unknown, ClinGen)
- DLG5 (discs large MAGUK scaffold protein 5): limited (autosomal recessive, Ambry Genetics)
- LIFR (LIF receptor subunit alpha): strong (autosomal dominant, PanelApp Australia) PMID:14740318 PMID:20447141; limited (unknown, Natera)
- SHROOM4 (shroom family member 4): strong (x-linked, PanelApp Australia) PMID:16249884 PMID:26740508
- SIX2 (SIX homeobox 2): limited (autosomal dominant, PanelApp Australia) PMID:24429398
- SLIT2 (slit guidance ligand 2): moderate (autosomal dominant, PanelApp Australia) PMID:15130495 PMID:26026792
- SRGAP1 (SLIT-ROBO Rho GTPase activating protein 1): moderate (autosomal dominant, PanelApp Australia) PMID:26026792
- TBC1D1 (TBC1 domain family member 1): limited (autosomal dominant, Ambry Genetics)
- TBC1D31 (TBC1 domain family member 31): limited (autosomal recessive, PanelApp Australia) PMID:37468454
- TBX6 (T-box transcription factor 6): limited (autosomal dominant, Ambry Genetics)
- TSHZ3 (teashirt zinc finger homeobox 3): limited (autosomal dominant, Ambry Genetics); moderate (autosomal dominant, PanelApp Australia) PMID:27668656 PMID:34919690
- VWA2 (von Willebrand factor A domain containing 2): limited (autosomal recessive, Ambry Genetics)
- ZMYM2 (zinc finger MYM-type containing 2): moderate (autosomal dominant, Ambry Genetics); strong (autosomal dominant, Franklin by Genoox) PMID:32891193

Shown not to apply (1):
- UPK3A (uroplakin 3A): disputed evidence (autosomal dominant, ClinGen) PMID:11085999 PMID:15888565
